# AMEZINIUM METILSULFATE

Organism: Homo sapiens
Source: Probes & Drugs

Targets (7):
- ADRA1A (adrenoceptor alpha 1A): cellular pActivity 4.6
- HTR1A (5-hydroxytryptamine receptor 1A): cellular pActivity 5.04
- KCNH2 (potassium voltage-gated channel subfamily H member 2): biochemical pActivity 5.42
- MAOA (monoamine oxidase A): biochemical pActivity 4.96
- SLC6A2 (solute carrier family 6 member 2): biochemical pActivity 5.41
- SLC6A3 (solute carrier family 6 member 3): biochemical pActivity 5.24
- SLC6A4 (solute carrier family 6 member 4): biochemical pActivity 4.77
